# Clathrin adaptor, mu subunit, C-terminal

Organism: Homo sapiens
Source: Harmonizome dataset InterPro Predicted Protein Domain Annotations
Set type: protein domain
Association: protein-protein domain associations by sequence similarity to domain signatures
Measurement: association by computational motif search

Genes (10):
- AP1M1 (adaptor related protein complex 1 subunit mu 1)
- AP1M2 (adaptor related protein complex 1 subunit mu 2)
- AP2M1 (adaptor related protein complex 2 subunit mu 1)
- AP3M1 (adaptor related protein complex 3 subunit mu 1)
- AP3M2 (adaptor related protein complex 3 subunit mu 2)
- AP4M1 (adaptor related protein complex 4 subunit mu 1)
- AP5M1 (adaptor related protein complex 5 subunit mu 1)
- ARCN1 (archain 1 coat protein complex I subunit delta)
- STON1 (stonin 1)
- STON2 (stonin 2)

Link: https://www.ebi.ac.uk/interpro/entry/IPR008968
